# ZNF814 (zinc finger protein 814)

Organism: Homo sapiens
Source: ChEA3 tissue library, innate immunity
Content: genes co-expressed with the factor in samples of this tissue

Co-expressed genes (300):
ZNF587 CTD-2026D20.3 DHODH ZNF37BP DLEU1 STAG3L2 ZNF493 FYB2 BCAS4 ZNF37A RP11-386I23.1 ZNF429 ZNF8 ZNF793 ZNF544 PTCHD1 GABPB2 ZKSCAN3 ANKLE1 ZNF850 C4BPB ZNF571 STAG3L3 RP11-551L14.4 TMEM156
PTCD2 ZNF195 OLA1P3 HSD17B2 MPV17L CH17-472G23.2 PDE6A PTPN3 MTO1 SLC14A2 CD19 BMS1P1 CYB5R5 CYP27C1 ZNF483 AFMID ZNF383 RP11-252A24.2 ADH4 SLC27A5 MTRFR RDH16 ANKUB1 LCLAT1 CRYBB2P1
TIGD1 AC012513.4 RP3-449O17.1 FABP2 TRAPPC2 BLK CTD-2554C21.2 NOS1 TUT4 TAMM41 STKLD1 POLR2J3 BORCS8 MRPS17P1 C4orf36 XRCC2 C2orf81 C12orf60 CIMIP5 TRMT10B RP11-308D16.2 KIR3DX1 LRRC74B MSH5 FAM228B
MEIOC ANKRD36BP2 SEPTIN14 KCNV1 ZNF562 ASPA RP11-124L9.2 SLC35D4 TRPV3 MS4A10 ARHGEF38 PROM2 TRIM13 ZNF891 TFAP4 ZNF121 RP11-646I6.3 HYKK SPATA6L SLC1A6 ZNF490 APOBEC3D SFXN2 SERTAD4BP GADL1
TSPAN10 AP006285.1 AP006285.2 TEX35 MRPL42 ZNF506 ZNF716 GUSBP2 ZNF826P PCSK7 C15orf40 ZNF568 ZNF519 EFCAB5 LINC02210 EFCAB3 PPP1R13L EFCAB6 RP11-99A14.1 SLCO1A2 PLA2G2C AL365202.1 NT5DC3 CDKL5 RP11-10O17.1
TMC7 GTF2IRD2 ZC3H11D CCDC138 LDHAL6CP AK9 GALR1 ZNF70 DMAC2L ANKRD44 SLC28A2 MS4A1 RP11-313J2.1 PTPRCAP ADGRD2 GTF2IP13 EPPIN MDM4 MISO1 PLIN5 PDE11A CCDC125 KIAA2012 SLC60A2 RP3-499B10.3
KLRD1 BTBD7P1 IQANK1 SPDYE2 PPP5D1P RP11-307A17.2 PUS7L TANGO6 PRDM5 AC008072.1 CICP27 C20orf144 SACK1F DRC3 TPRXL KIF6 GOLGA2P5 LRRTM4 TRAPPC3L MORN3 BTNL9 CMSS1 MGP POTEH TTC16
LPAL2 PROSER3 ATP1A4 MANSC1 RASEF AL136097.1 IZUMO1 ZNF440 ZNF431 POLN CYP1A2 LRIG2 NOX4 SIM2 CFAP107 ZNF774 PSORS1C1 SLC19A4P RP11-44F14.1 PIGL CA5B AC016712.1 PPP1R2P1 SHC4 RP11-111M22.2
SERPINA10 MIXL1 TNFRSF13B SUZ12P1 ACSBG1 RPAP2 RP5-961K14.2 ZNF154 N4BP2L2 ZFP42 TSEN2 PKD1L2 CHP2 CTD-2206N4.4 RP11-492D6.3 AP002962.1 A2ML1 POLR1G TERB1 ENPP6 ZNF419 RDH13 ORC2 PLPP2 CTCFL
MMS22L TEX9 NOX5 BNIP3P28 GPALPP1 HELB G6PC1 DCDC1 KIAA1328 EYS ZNF234 AP4S1 GTPBP10 ELAPOR1 CA6 ZNF7 TMEM116 LRRC57 CENPC RGR ONECUT3 ATP10B ZNF417 RP5-1000K24.2 NOL9
RP11-217O12.1 WTIP NOPCHAP1 RP11-244E17.1 BCO2 CCDC122 IGHV4-31 RP11-153I24.5 TMEM213 CYP4F3 RAD51C ZNF669 WHAMMP3 ADGB MCF2L2 AC004813.1 USHBP1 ZNF549 EP400P1 SCLY ZNF486 SYT12 ERVW-1 CAPS2 SENP7
AC008686.1 NUBPL ZNF829 CCDC90B RP11-390M11.1 OSBPL10 POU5F1B RP11-382D8.5 MLANA ZNF273 CCNB3P1 ENPP7P8 ZNF626 ROCK1P1 FAM153B WDPCP YAF2 CATSPER2P1 WDR90 IGFL4 LGSN SLC38A1 EFCAB12 FCRL2 AKR1B15
